# ARGFX (arginine-fifty homeobox)

Organism: Homo sapiens
Source: ChEA3 tissue library, breast
Content: genes co-expressed with the factor in samples of this tissue

Co-expressed genes (300):
RP11-393I23.3 COX6B1P7 AL139333.1 ISCUP1 NEFLP1 RANP2 SELENOWP1 AC073476.1 MARK2P11 H3P41 KRASP1 STK33P1 RP11-622J9.1 AC010740.1 RP11-324F21.1 CHST5 RP1-269O5.3 RP11-315O8.1 AC007881.4 RPL12P24 RUNX3 RP11-558O12.1 RP11-350G24.2 RPLP1P13 CTA-331F8.1
OR9A4 RP11-449L13.2 ARHGAP42P4 AC110602.1 POLR3K ATP8A2P3 ZNF527 RP1-34L19.1 FBXL18 AC011295.1 RPS24P12 CABS1 IZUMO2 OR6B3 PRR13P3 RP11-220D10.1 RP11-72M10.4 RP11-200A13.1 GSTT4 MTND1P2 PRSS59P RP11-700F16.2 AC005154.7 SCIMP AC034198.7
AC073055.2 DUX4L32 SAPCD2P3 CTD-2530H12.5 FRMPD2 MADCAM1 AC019109.1 RP11-844G16.1 CCBE1 RP11-191H23.1 RP11-113A11.3 ZNF660 SLC35F4 PSORS1C1 CTBP2P4 HMGB1P39 UGT3A1 BST1 PRELID3A EIF4E1B RP11-46D6.4 LRRC74A TUBB8P11 RP11-301G19.2 HMGB3P2
USP17L8 PNPLA1 LRTM1 RP11-144C15.1 POLR3GP2 SPEM2 NKX2-4 GPALPP1 MTCP1 OR10AA1P SPEM1 RP11-211A18.1 RP11-567B20.1 CTD-2037K23.1 HIGD1AP17 KB-1027C11.4 FAM90A22 AC018735.1 RP11-446H18.1 RP11-46P12.1 GLB1L OR2AQ1P LL22NC03-84E4.11 RP11-46D6.5 RP11-811I15.1
IFNWP4 RP11-23B5.2 RP11-56P9.6 MROH8 AK6P1 XRCC6P5 RP11-61K20.1 GSTA11P STRADBP1 RP11-537H15.4 GCSHP3 IGHEP1 RP11-344A7.1 RP11-687F6.4 POU4F3 FRMPD2B KRT18P38 KARS1P1 CH17-232I21.1 PSORS1C2 RP11-586E1.1 SPZ1 AC017081.2 OR5BJ1P MPPE1P1
OR10AK1P RP11-384D10.1 SUN3 TUBB1P1 CLEC4GP1 SLC60A2 RP11-393N4.1 FAM90A4P RPL7P22 RP3-422G23.4 HMGN2P32 CTC-360J11.7 USP17L11 ETFBKMT OR7E111P MST1L FABP5P3 AADACL3 RP11-272G22.3 RP11-81B10.2 RP11-432M8.5 OR13K1P RP11-597D13.7 ANXA13 WNT3
RPL21P104 TMEM238L RP11-1281K21.3 AP000721.4 WFDC3 USP17L15 TRIL RP11-485B17.10 ERCC4 RP11-680E19.1 LANCL3 RP11-134E15.1 TLL2 CFAP68 CTD-2126E3.5 RP11-377K22.2 RPL7P12 STX1A SUZ12P1 USP17L6P TAF3 SLC1A7 SNX22 FAM90A10 PFN1P12
RPS12P21 EIF4EP3 ZNF280B TMEM72 OR7E155P LCE1A RFTN2 BRCC3P1 ENOX1 CTD-2036J7.1 OR4C48P ANKS1B SLX4IP RP11-622O11.5 FAM90A24 ZNF843 NEXMIF RP11-505K9.4 ERG TP53TG5 FAM90A2P RYR3 KARS1P2 COQ6 UBTFL9
ARID3A CPNE6 SLC17A4 FRMPD3 OAZ2 SYT15 CH17-13I23.2 HSPA12A PRPF38AP1 RP11-681L4.1 USP17L9P HCAR2 RP11-59E19.3 NF1P8 MYOG CEP19 RP11-321E2.2 AC009299.5 RP11-43P5.1 RP11-973N13.2 USP17L17 RP11-1029F8.1 CPQ BCDIN3D MINAR2
GJB6 TRIM72 RP11-29O6.2 RP11-1100L3.4 CNKSR2 RP1-95L4.3 PAK3 ZBTB8B EGLN3P1 AL121578.7 ZNF70 CTD-2651B20.5 RLN3 RP11-331F4.4 TNFRSF9 KLLN MTND5P26 LRRC37A5P NDST2 ZNF543 OXCT2 RP11-432M8.12 CTC-507E2.2 NICN1 FANK1
SLC51B IGKV1OR1-1 SFI1 GABBR2 MIA2 MRPS23 RIC8B CTD-2369P2.10 AC073465.1 MAK RP11-62H7.2 PTGIR USP17L7 TSPY5P SIAE YIPF7 DISP2 RP11-501C14.9 THSD7B RASGRP4 USP17L16P CEACAM20 MSS51 OTUD4P1 RP11-250H24.6
TIMM50 CTD-2006C1.13 HNRNPA3P3 LRRC37A MTND2P12 FAM90A12 AC008914.1 MAP1LC3C RPS20P31 RP11-113I24.1 SENP2 B3GALT1 KYNUP2 NF1P6 LILRA5 PFN1P3 NKAIN3 AGMO AC016716.1 CELF4 LCOR PPIL3 SCUBE1 RP11-67P15.1 PSMB3P2
